Organism: Gallus gallus
Source: Gene Ontology annotations
Aspect: biological process
Evidence codes: IBA biological aspect of ancestor; IDA direct assay; IEA electronic annotation; ISS sequence or structural similarity; NAS non-traceable author statement

Genes annotated directly (6):
- NRP2 (neuropilin 2): involved in, IEA; IBA
- RELN (reelin): involved in, ISS
- NRP1 (neuropilin 1): involved in, IEA; IBA
- GATA3 (GATA binding protein 3): involved in, NAS PMID:19924793
- EN2 (engrailed homeobox 2): involved in, IDA PMID:16267555
- DRAXIN: involved in, IDA PMID:19150847; IEA; IBA

Genes annotated directly: involved in, IBA (81):
PPP1R8, LOC100858919, VASP, KALRN, RIC1, EPHA2, CNTN2, SEMA5A, NPTN, SEMA3D, LAMA3, LOC101748153, LOC107049953, UNC5C, NRCAM, ENAH, LAMA5, SEMA6D, SEMA3G, LAMA4, SEMA4D, TRIO, SEMA7A, EPHA7, LAMB1,
PLXNA4, SEMA3E, EPHB6, LAMC2, CYFIP1, EPHA6, CDK5R2, ANK3, DAG1, L1CAM, SEMA6A, BSG, SEMA3DL, CNTN1, NEXN, CDK5R1, EFNA2, TENM1, P09652, SEMA4B, CYFIP2, UNC5D, NTN4, SEMA3F, A0A8V0ZAN4,
SEMA5B, LAMA2, LAMB2, DSCAML1, HOMER3, LAMC1, TENM2, EPHA3, LAMB4, EPHA10, SEMA6C, PRTG, EPHA4, Q90610, EFNA5, NEO1, MYCBP2, NFASC, LOC101750972, CNTN4, CNTN6, BOC, LAMA1, SEMA4G, SEMA3B,
ROBO4, EFNB1, NOTCH1, WIPF3, NTN4L, LAMC3

Genes annotated directly: involved in, IEA (17):
A0A8V0YGL6, CSF1R, DSCAM, ECE1, EDN3, FLRT3, HMCN1, LGI1, MDGA1, OTX2, PALLD, PTK7, ROBO1, SEMA3A, SLIT2, TUBB3, USP33

Genes annotated directly: involved in, IBA; IEA (6):
EPHA8 PTPRO SEMA3C SEMA6B SLIT1 SLIT3

Genes annotated directly: involved in, IBA; ISS (4):
EPHB2 EPHA5 EPHB1 EPHB3

Further genes annotated to more specific terms (21):
- UNC5B (unc-5 netrin receptor B)
- ROBO3
- GDNF (glial cell derived neurotrophic factor)
- NTN1 (netrin 1)
- LHX1 (LIM homeobox 1)
- GAP43 (growth associated protein 43)
- SMO (smoothened, frizzled class receptor)
- ALCAM (activated leukocyte cell adhesion molecule)
- RAC1 (ras-related C3 botulinum toxin substrate 1 (rho family, small GTP binding protein Rac1))
- UNC5A (unc-5 netrin receptor A)
- NELL2 (neural EGFL like 2)
- NFIB (nuclear factor I B)
- RNF165 (ring finger protein 165)
- FOXP1 (forkhead box P1)
- SHH (sonic hedgehog)
- FZD3 (frizzled class receptor 3)
- CHN1 (chimerin 1)
- NTN3 (netrin 1)
- VANGL2 (VANGL planar cell polarity protein 2)
- ADAM17 (ADAM metallopeptidase domain 17)
- LHX9 (LIM homeobox 9)

GO term: axon guidance
The chemotaxis process that directs the migration of an axon growth cone to a specific target site in response to a combination of attractive and repulsive cues.
Identifier: GO:0007411
Synonyms: axon pathfinding
Parent terms: is a neuron projection guidance; part of axonogenesis
Child terms with annotated genes: motor neuron axon guidance (11); axon choice point recognition (3); corticospinal neuron axon guidance (1); corticospinal neuron axon guidance through spinal cord (1); retinal ganglion cell axon guidance (3); anterior/posterior axon guidance (4); dopaminergic neuron axon guidance (2); serotonergic neuron axon guidance (2); axon extension involved in axon guidance (5); chemorepulsion of axon (1); commissural neuron axon guidance (8); sensory neuron axon guidance (1); interneuron axon guidance (2); sympathetic neuron axon guidance (2)
